SPDEF (SAM pointed domain containing ETS transcription factor)
Homo sapiens, ChEA3 tissue library, all tissues

Content: genes co-expressed with the factor in samples of this tissue

Co-expressed genes (300):
EPN3, CORO1B, HID1, ESR1, XBP1, FOXA1, GATA3, STARD10, CREB3L4, ESRP2, ZBTB42, CANT1, ALDH3B2, AKT1, NHERF2, GRHL2, KLK2, BCAM, SLC9A2, C9orf152, TRIM37, ERGIC1, NUMA1, RAB1B, SEC16A,
MLPH, TBC1D9, PCNX3, MARK2, NHSL3, FASN, RP11-40A7.2, SYNGR2, CYB561, HOXC13, SMARCD2, CEACAM6, SRMS, PLXNB2, TMPRSS2, KRT8, CDH1, RHOXF1P3, RBBP8NL, BCAS3, MYO5C, ACP3, GNB2, IGSF3, SPON2,
SACK1H, NKX3-1, SSH3, EEF1A2, RHPN1, TBC1D9B, SLC39A6, SAPCD2, LLGL2, CSDE1, SLC45A3, IRX3, ADCY6, SIPA1L3, ST14, SPATA20, HSPB1, ZNF217, PROM2, ACACA, IRX5, NPDC1, BLTP2, NHERF1, AP1M2,
NCOA3, DOP1B, HOXC11, SLC2A4RG, CDC42BPG, CLDN4, RGL2, GPR137, ERBB3, EIF4G1, SH3GLB2, PPDPF, CPT1A, PLXNB3, S100A16, ARHGEF16, SPTBN2, PTPA, PSMD6, MCCC2, JPT2, CLDN3, AR, HDLBP, SFTPA1,
SREBF1, SEMA3F, SCYL1, TDRD1, CENPB, SPINT1, DNPEP, KRT19, BICDL2, TMEM132A, GREB1, TM7SF2, EFHD1, LRATD2, PTPRF, TFF1, ATP6AP1, RHBDF1, MYO1C, G6PD, CCNP, THEM6, LRRC26, CASKIN2, DDR1,
HMG20B, TBX2, RAB25, ADAM15, ARRDC1, CACNA1H, FKBP4, NECTIN2, CEP170B, ATP2C2, APH1A, KRT18, CNOT12, TMEM164, CAMSAP3, ARHGAP35, GRINA, PCDHB8, SLC39A7, KLC2, PRSS22, FLNB, IRAK1, TJP3, HOXB13,
JUP, AP1S1, SLC1A5, P4HB, SLC29A2, CWH43, SLC25A10, VPS37C, CYP4F23P, CRACR2B, ITPR3, TSPAN15, H2AJ, TMEM63B, COPG1, SULF2, IL17RC, ANKRD52, PPP1R16A, CAPNS1, INPPL1, CERS2, RPS6KB1, WWC1, GSE1,
C1orf116, GFRA1, TRAF7, DEGS2, GNPNAT1, ELMO3, TSPAN13, RUSC1, EVPL, CLPTM1, RTN4RL1, KLK4, ESR2, PREX1, RAI1, IQANK1, ENTPD2, TTC39A, BCL9L, FOXP4, VWA1, SCRIB, HIPK1, TRPM8, SPINT2,
UBL3, PRRC2A, AKT1S1, GALNT6, ARHGAP8, SHROOM3, TSPAN17, CASZ1, CDC42BPB, RPS2P5, CAPN1, PYCR1, NCOR2, TMED3, REPIN1, ZNF664, PWWP2B, MAZ, SYTL2, USP32, ANXA9, PRMT6, TRIM33, SPR, SLC27A4,
ZG16B, INTS1, SLC25A6, GJD3, VANGL1, PFKL, CELSR1, PKP3, PIEZO1, TNRC18, GIPC1, UBA1, RHOD, PAK4, CLUH, CHRNA2, ARF3, LRRC45, TRAF4, DAG1, PRR12, GSR, LSR, CLTC, LDOC1,
VAV2, RP11-5A19.5, ATN1, APPBP2, PRSS8, MXD4, GCN1, ESRRA, NPEPL1, ARFGEF3, PLEKHF2, EEF2, PDIA4, CGN, CUEDC1, EPS8L2, PLXNA3, MRPL41, GFUS, SLC19A2, TMC4, FAAH, TRPM4, ACSL3, EPHB4,
CD9, FAM120A, CCDC85C, HYOU1, RAD23B, HDGF, TMEM94, DYNC2I2, PRLR, EPS8L1, ADIPOR2, DCPH1, CHD6, CHD3, LRP3, GALNT3, HNRNPUL1, PYGO2, MUC1, DVL3, AP1B1, TRPS1, TMED9, MYL12B, ABCC5
